Relations of Homo sapiens MT-ND4L in curated interaction databases, through Pathway Commons

MT-ND4L interacts with ABHD16A (BIND/IntAct) [PMID 14667819]; GLP1R (BioGRID) [PMID 26272612]; RIGI (BioGRID) [PMID 32513696]; STAT1 (BioGRID) [PMID 21988832]; TRIM25 (BioGRID) [PMID 29117863].
MT-ND4L is affected by FAD (IntAct) [PMID 14681455, 16756485, 16828051, 24344204, 30030361]; FMN(3-) (IntAct) [PMID 14681455, 16756485, 16828051, 24344204, 30030361]; Fe2S2 iron-sulfur cluster (IntAct) [PMID 14681455, 16756485, 16828051, 24344204, 30030361]; Fe4S4 iron-sulfur cluster (IntAct) [PMID 14681455, 16756485, 16828051, 24344204, 30030361]; iron-sulfur cluster (IntAct) [PMID 14681455, 16756485, 16828051, 24344204, 30030361].
MT-ND4L is in a complex with MT-ND1 (IntAct/CORUM) [PMID 12611891, 14681455, 15317750, 16756485, 16828051, 24344204 and 1 more]; MT-ND2 (IntAct/CORUM) [PMID 12611891, 14681455, 15317750, 16756485, 16828051, 24344204 and 1 more]; MT-ND3 (IntAct/CORUM) [PMID 12611891, 14681455, 15317750, 16756485, 16828051, 24344204 and 1 more]; MT-ND4 (IntAct) [PMID 14681455, 16756485, 16828051, 24344204, 30030361]; MT-ND5 (IntAct/CORUM) [PMID 12611891, 14681455, 16756485, 16828051, 24344204, 30030361]; MT-ND6 (IntAct/CORUM) [PMID 12611891, 14681455, 15317750, 16756485, 16828051, 24344204 and 1 more]; NDUFA1 (IntAct/CORUM) [PMID 12611891, 14681455, 15317750, 16756485, 16828051, 24344204 and 1 more]; NDUFA10 (IntAct/CORUM) [PMID 12611891, 14681455, 15317750, 16756485, 16828051, 24344204 and 1 more]; NDUFA11 (IntAct/CORUM) [PMID 12611891, 14681455, 16756485, 16828051, 24344204, 30030361]; NDUFA12 (IntAct/CORUM) [PMID 12611891, 14681455, 16756485, 16828051, 24344204, 30030361]; NDUFA13 (IntAct/CORUM) [PMID 12611891, 14681455, 16756485, 16828051, 24344204, 30030361]; NDUFA2 (IntAct/CORUM) [PMID 12611891, 14681455, 16756485, 16828051, 24344204, 30030361]; NDUFA3 (IntAct/CORUM) [PMID 12611891, 14681455, 15317750, 16756485, 16828051, 24344204 and 1 more]; NDUFA4 (CORUM) [PMID 12611891]; NDUFA5 (IntAct/CORUM) [PMID 12611891, 14681455, 16756485, 16828051, 24344204, 30030361]; NDUFA6 (IntAct/CORUM) [PMID 12611891, 14681455, 15317750, 16756485, 16828051, 24344204 and 1 more]; NDUFA7 (IntAct/CORUM) [PMID 12611891, 14681455, 16756485, 16828051, 24344204, 30030361]; NDUFA8 (IntAct/CORUM) [PMID 12611891, 14681455, 15317750, 16756485, 16828051, 24344204 and 1 more]; NDUFA9 (IntAct/CORUM) [PMID 12611891, 14681455, 15317750, 16756485, 16828051, 24344204 and 1 more]; NDUFAB1 (IntAct/CORUM) [PMID 12611891, 14681455, 16756485, 16828051, 24344204, 30030361]; NDUFB1 (IntAct/CORUM) [PMID 12611891, 14681455, 16756485, 16828051, 24344204, 30030361]; NDUFB10 (IntAct/CORUM) [PMID 12611891, 14681455, 16756485, 16828051, 24344204, 30030361]; NDUFB11 (IntAct/CORUM) [PMID 12611891, 14681455, 16756485, 16828051, 24344204, 30030361]; NDUFB2 (IntAct/CORUM) [PMID 12611891, 14681455, 16756485, 16828051, 24344204, 30030361]; NDUFB3 (IntAct/CORUM) [PMID 12611891, 14681455, 16756485, 16828051, 24344204, 30030361].
MT-ND4L is in a complex with NDUFB4 (IntAct/CORUM) [PMID 12611891, 14681455, 16756485, 16828051, 24344204, 30030361]; NDUFB5 (IntAct/CORUM) [PMID 12611891, 14681455, 16756485, 16828051, 24344204, 30030361]; NDUFB6 (IntAct/CORUM) [PMID 12611891, 14681455, 16756485, 16828051, 24344204, 30030361]; NDUFB7 (IntAct/CORUM) [PMID 12611891, 14681455, 16756485, 16828051, 24344204, 30030361]; NDUFB8 (IntAct/CORUM) [PMID 12611891, 14681455, 16756485, 16828051, 24344204, 30030361]; NDUFB9 (IntAct/CORUM) [PMID 12611891, 14681455, 16756485, 16828051, 24344204, 30030361]; NDUFC1 (IntAct/CORUM) [PMID 12611891, 14681455, 15317750, 16756485, 16828051, 24344204 and 1 more]; NDUFC2 (IntAct/CORUM) [PMID 12611891, 14681455, 16756485, 16828051, 24344204, 30030361]; NDUFS1 (IntAct/CORUM) [PMID 12611891, 14681455, 16756485, 16828051, 24344204, 30030361]; NDUFS2 (IntAct/CORUM) [PMID 12611891, 14681455, 16756485, 16828051, 24344204, 30030361]; NDUFS3 (IntAct/CORUM) [PMID 12611891, 14681455, 16756485, 16828051, 24344204, 30030361]; NDUFS4 (IntAct/CORUM) [PMID 12611891, 14681455, 16756485, 16828051, 24344204, 30030361]; NDUFS5 (IntAct/CORUM) [PMID 12611891, 14681455, 15317750, 16756485, 16828051, 24344204 and 1 more]; NDUFS6 (IntAct/CORUM) [PMID 12611891, 14681455, 16756485, 16828051, 24344204, 30030361]; NDUFS7 (IntAct/CORUM) [PMID 12611891, 14681455, 16756485, 16828051, 24344204, 30030361]; NDUFS8 (IntAct/CORUM) [PMID 12611891, 14681455, 16756485, 16828051, 24344204, 30030361]; NDUFV1 (IntAct/CORUM) [PMID 12611891, 14681455, 16756485, 16828051, 24344204, 30030361]; NDUFV2 (IntAct/CORUM) [PMID 12611891, 14681455, 16756485, 16828051, 24344204, 30030361]; NDUFV3 (IntAct/CORUM) [PMID 12611891, 14681455, 16756485, 16828051, 24344204, 30030361].